Organism: Homo sapiens
Source: ChEA3 tissue library, pancreas
Content: genes co-expressed with the factor in samples of this tissue

Co-expressed genes (300):
ZFP14, ZNF283, TCEANC2, ZNF383, ZNF674, TMEM116, TAF8, ZNF70, ZNF713, ZNF169, ZNF101, ZNF605, ZNF891, GANC, RFTN2, GABPB2, ZNF347, LRIG2, ZNF250, NMNAT1, ZNF527, ZBTB8A, ZNF766, ZNF225, ZNF490,
ZC3H8, DFFB, ZNF224, FCAR, PAAF1, ZNF814, INPP5B, GPALPP1, MORN3, ABHD1, PCBD2, AC156455.2, C2orf92, SPN, ZNF765, RNF125, ZNF233, LRRC57, SCAND2P, SLC60A2, TMEM266, ZBTB3, SCIMP, RILPL1, ZNF273,
S100PBP, TSEN2, ZNF793, CTC-281F24.3, BCLAF3, FAM227A, ZC3H12D, SANBR, TSPAN10, MLANA, ZNF665, CFAP97D1, TCF23, IL12RB1, PCDHGA8, ZNF556, LY9, ZBTB25, CCDC66, ZNF621, ZNF37BP, RP11-229P13.2, NANOG, MRPS17P1, HINFP,
ZNF26, ZNF397, USHBP1, AP4S1, SLC51A, N4BP2L2, USP8, SMYD4, GPR82, AC073065.3, NUBPL, IGSF6, SLC52A1, OR7D2, SIRT5, ZNF557, KIAA0586, CCDC180, ZNF506, FBXO22, EFCAB11, ODF2L, CYP1A2, SLFN12L, CRX,
METTL2B, ELMOD3, CATSPER2, RP11-111M22.2, NPFFR1, ZBTB8B, ZNF829, SLC13A4, C5AR2, RP11-648O15.1, LINC02210, SFXN2, SLC26A8, ABRAXAS1, ZNF611, SCAI, SLC1A6, IL40, NEK5, SDCCAG8, CTD-2521M24.4, ATP6AP1L, AGO3, RP11-809N15.3, NPHP3,
GK5, IDO2, ZNF7, RHBG, YWHAQP5, COLEC12, ZNF660, NEMF, PSPN, DRAXIN, ZNF440, CEACAM22P, TRAPPC2, ATP1A4, RAD51D, HYKK, CROCCP3, CCL16, NRDE2, YIPF4, RBM22P2, TRIM38, ZNF789, POU5F2, ZNF417,
DBT, ZNF714, CFAP74, ZNF37A, TRIM73, TMEM78, MYCBPAP, ZNF431, RPS6KA5, RP4-701O16.5, C9orf85, TRMT10B, NIBAN3, ZNF154, PTGES3L, ZNF567, ARSG, SIGLEC10, ZBTB37, ADGRD2, SAG, AC110926.4, PDE6A, LYPD5, SLC2A11,
FBXL20, DET1, ZNF480, C3orf62, MIPOL1, RRN3P1, SPATA33, KCTD19, RUFY2, SEPTIN7P2, ZNF850, SLC35E3, ZNF419, ZNF382, RP3-449O17.1, TRIM52, STAG3L2, KCNG4, RPL32P3, P2RX7, TMEM52B, GUSBP2, IGHVII-30-43, CA5B, TRMT9B,
USP33, EFCAB6, CCDC90B, TTC16, OPHN1, LRRC74B, RP11-570L14.1, SRGAP1, MPV17L, ZNF8, AF111168.1, RP11-58E21.1, PLA2G2C, IZUMO2, XPNPEP3, ZSCAN30, CICP27, CHST12, IFT38, ZNF791, LRCH3, KIF6, ZNF785, ZNF716, SHPRH,
MDS2, SLC36A2, TNFRSF9, GPR155, DNAAF1, PDZD7, PRSS40A, ZNF426, RPLP0P2, NOPCHAP1, RP11-749H20.3, CTC-539A10.7, RP11-583F2.1, POU5F1B, ZNF587, WNT9B, METTL6, AL353898.1, SNX29P2, CATSPERG, TMEM212, XKR9, CCT6A3P, RPAP2, CCDC30,
MAPKAPK5, UBXN2A, CLNK, CEP89, BDP1, CCDC171, BNIP3P28, XRCC2, CA5A, IL21R, TMEM106A, PINLYP, BRWD1, PRAM1, ASPA, NCBP3, ASB18, MEI1, CNKSR3, BMS1P1, TBC1D8B, SLC35A3, RBM41, ARID4A, ADAMTSL3,
RBMS3, CASP8AP2, ARID4B, ASB3, HERC2P9, KDM5A, TSLIG3C, EFHC1, MMS22L, ZNF529, OPA3, METTL8, HMBOX1, FAM228B, CCDC150, C4orf36, CCDC122, PPP5D1P, CEP350, LRRC2, NLRP12, DNASE1, VPS13B, PABIR3, CCDC169

Transcription factor: ZNF234 (zinc finger protein 234)
